GO term: DNA-templated DNA replication
Species: Danio rerio
Database: Gene Ontology annotations
Description: A DNA replication process that uses parental DNA as a template for the DNA-dependent DNA polymerases that synthesize the new strands.
Identifier: GO:0006261
Synonyms: DNA-dependent DNA replication
Parent terms: is a DNA replication
Child terms with annotated genes: mitochondrial DNA replication (5); DNA replication, synthesis of primer (1); DNA replication initiation (9); DNA strand elongation involved in DNA replication (9); cell cycle DNA replication (7); DNA-templated DNA replication maintenance of fidelity (18)
Aspect: biological process
Evidence codes: IBA biological aspect of ancestor; IEA electronic annotation; ISS sequence or structural similarity

Genes annotated directly (6):
- pole2 (polymerase (DNA directed), epsilon 2): involved in, IEA
- mcmbp (minichromosome maintenance complex binding protein): involved in, ISS (happens during mitotic S phase); IBA
- gins4 (GINS complex subunit 4 (Sld5 homolog)): involved in, IEA
- polq (polymerase (DNA directed), theta): involved in, IEA
- helb (DNA helicase B): involved in, IBA; IEA
- wdhd1 (WD repeat and HMG-box DNA binding protein 1): involved in, IEA; IBA

Genes annotated directly: involved in, IBA (4):
- pold4 (DNA polymerase delta 4, accessory subunit)
- pole4 (polymerase (DNA-directed), epsilon 4, accessory subunit)
- rfc2 (replication factor C (activator 1) 2)
- wdr18 (WD repeat domain 18)

Further genes annotated to more specific terms (38):
- timeless (timeless circadian clock)
- lig1 (DNA ligase 1)
- primpol (primase and polymerase (DNA-directed))
- smarcal1 (SWI/SNF related, matrix associated, actin dependent regulator of chromatin, subfamily a-like 1)
- samhd1a (SAM domain and HD domain 1a)
- lig3 (DNA ligase 3)
- cdt1 (chromatin licensing and DNA replication factor 1)
- rrm1 (ribonucleotide reductase M1 polypeptide)
- topbp1 (DNA topoisomerase II binding protein 1)
- fam111a.1 (FAM111 trypsin like peptidase A, tandem duplicate 1)
- pcna (proliferating cell nuclear antigen)
- bod1l1 (biorientation of chromosomes in cell division 1 like 1)
- mcm3 (minichromosome maintenance complex component 3)
- etaa1b (ETAA1 activator of ATR kinase b)
- pole (polymerase (DNA directed), epsilon)
- fbh1 (F-box DNA helicase 1)
- mms22l (MMS22-like, DNA repair protein)
- atrx (ATRX chromatin remodeler)
- tonsl (tonsoku-like, DNA repair protein)
- rnaseh1 (ribonuclease H1)
- polg (polymerase (DNA directed), gamma)
- cenpx (centromere protein X)
- pold3 (polymerase (DNA-directed), delta 3, accessory subunit)
- orc3 (origin recognition complex, subunit 3)
- tipin (timeless interacting protein)
- orc1 (origin recognition complex, subunit 1)
- pold2 (polymerase (DNA directed), delta 2, regulatory subunit)
- rad51 (RAD51 recombinase)
- parp1 (poly (ADP-ribose) polymerase 1)
- carm1 (coactivator associated arginine methyltransferase 1)
- mus81 (MUS81 structure-specific endonuclease subunit)
- noc3l (NOC3-like DNA replication regulator)
- twnk (twinkle mtDNA helicase)
- dna2 (DNA replication helicase/nuclease 2)
- mcm2 (minichromosome maintenance complex component 2)
- pola2 (polymerase (DNA directed), alpha 2)
- cdc45 (CDC45 cell division cycle 45 homolog (S. cerevisiae))
- pola1 (polymerase (DNA directed), alpha 1)
